calcium:proton antiporter activity
Drosophila melanogaster, Gene Ontology annotations

Enables the transfer of a solute or solutes from one side of a membrane to the other according to the reaction: Ca2+(in) + H+(out) = Ca2+(out) + H+(in).

Identifier: GO:0015369
Synonyms: calcium:hydrogen antiporter activity
Parent terms: is a calcium:monoatomic cation antiporter activity; is a metal cation:proton antiporter activity
Aspect: molecular function
Evidence codes: ISS sequence or structural similarity

Genes annotated directly (1):
- CG2076 (uncharacterized protein): enables, ISS
